combined T cell and B cell immunodeficiency
Homo sapiens, Rat Genome Database disease ontology annotations

A primary immunodeficiency disease characterized by impaired T cell-mediated immunity and impaired B cell mediated humoral immunity.

Identifier: DOID:628
Synonyms: CIDX; combined T and B cell immunodeficiency; congenital combined immunodeficiency; IMD6; immunodeficiency 6; XCID
Parent terms: is a X-linked monogenic disease; is a combined immunodeficiency
Child terms with annotated genes: DNA ligase IV deficiency (1); CD40 ligand deficiency (3); immunodeficiency with hyper IgM type 3 (1); immunodeficiency 98 (2); immunodeficiency 99 (1); immunodeficiency 120 (1); X-linked immunodeficiency with magnesium defect, Epstein-Barr virus infection, and neoplasia (1); immunodeficiency 16 (1); immunodeficiency 14 (2); immunodeficiency 37 (1); immunodeficiency 46 (1); immunodeficiency 36 (1); immunodeficiency 40 (1); immunodeficiency 23 (1); immunodeficiency 60 (1); immunodeficiency 15A (1); immunodeficiency 56 (1); immunodeficiency 58 (1); immunodeficiency 53 (1); immunodeficiency 70 (1); purine nucleoside phosphorylase deficiency (1); leukocyte adhesion deficiency (3)
Evidence codes: EXP inferred from experiment; IAGP association of genotype and phenotype; ISO sequence orthology

Genes annotated directly (3):
- IL2RG (interleukin 2 receptor subunit gamma): EXP from CTD; IAGP from OMIM; IAGP from ClinVar PMID:10794430; 5 more
- CD40LG (CD40 ligand): IAGP PMID:21543760
- TMCO1 (transmembrane and coiled-coil domains 1): IAGP from ClinVar PMID:20018682

Further genes annotated to more specific terms (25):
CD40, PGM3, POLD1, DOCK2, ITGB2, MAGT1, PIK3R1, FERMT3, RASGRP2, BCL10, CTNNBL1, IKBKG, PIK3CD, TFRC, IKBKB, BACH2, FASLG, TNFRSF4, LIG4, IVNS1ABP, RELB, IL21R, PNP, CARMIL2, TLR8
